Set: regulation of b cell activation
Species: Homo sapiens
Database: Harmonizome dataset GO Biological Process Annotations 2015
Description: Any process that modulates the frequency, rate or extent of B cell activation. (Gene Ontology, GO_0050864)
Link: http://amigo.geneontology.org/amigo/term/GO:0050864
Set type: biological process

Genes (96):
ADA AHR APLF ATM ATP11C BAD BANK1 BCL2 BCL6 BST1 BTK BTLA CARD11 CASP3 CD27 CD28 CD300A CD38 CD40 CD74 CD81 CDKN1A CHRNB2 CLCF1 CTLA4
EXOSC3 FAS FLT3 FOXJ1 FOXP3 GPR183 HMGB3 ID2 IFNG IKZF3 IL10 IL13 IL13RA1 IL2 IL21 IL27RA IL4 IL5 IL6 IL7 INHA INHBA IRS2 LYN MEF2C
MIF MNDA MZB1 NCKAP1L NDFIP1 NFAM1 NFATC2 NOD2 NSD2 PAWR PAXIP1 PCID2 PELI1 PPP2R3C PRDM1 PTPN6 PTPRC RC3H1 SAMSN1 SASH3 SFRP1 SLA2 STAT5A STAT5B STAT6
SUPT6H SYK TBC1D10C TBX21 TGFB1 THOC1 TICAM1 TIRAP TLR4 TNFAIP3 TNFRSF13B TNFRSF13C TNFRSF21 TNFRSF4 TNFSF13 TNFSF13B TNFSF4 TNIP2 VAV3 WNT3A XBP1
